Gene list: YAPC
Species: Homo sapiens
Database: Harmonizome dataset CCLE Cell Line Gene CNV Profiles
Set type: cell line
Association: gene-cell line associations by copy number variation of gene across cell lines
Measurement: copy number variation by microarray

High copy number (572):
TTBK1, CRIP3, MIR4251, SLC22A7, LINC03040, LRRC73, LINC01512, POLR1C, LOC100131047, KCNK5, MRPS18A, PRDM16, DLK2, CUL9, KIF6, MAD2L1BP, PEX10, LOC100129534, ABCC10, MEGF6, GLO1, FAAP20, PRKCZ, SRF, RER1,
RSPH9, DNPH1, DNAH8, SAYSD1, VEGFA, YIPF3, ACTRT2, SKI, PRDM16-DT, MIR5581, MORN1, ARHGEF16, GTPBP2, GLP1R, XPO5, TJAP1, ZNF318, POLH, ZC3H12A, MIR4255, LITATS1, PTK7, NAGPA-AS1, NAGPA, C16orf89,
EEF2KMT, ALG1, SEC14L5, MMEL1, LOC115110, TNFRSF14, TTC34, PRXL2B, HES5, MEAF6, SNIP1, PLCH2, PANK4, RSU1P2, EPHA3, TOMM6, PRICKLE4, FRS3, SNX2, LRRC19, IFT74, PLAA, CAAP1, GRIK3, BTBD9,
TBL1Y, KLC4, RRP36, KLHDC3, PTCRA, PPP2R5D, MRPL2, MEA1, GNMT, PEX6, CUL7, CNPY3, TRERF1, BYSL, MED20, USP49, CCND3, MIR3974, MIR30E, MIR30C1, KCNK17, KCNK16, GUCA1B, MRPS10, C6orf132,
GUCA1A, MOCS1, DAAM2, TDRG1, TSPO2, OARD1, APOBEC2, TREML1, NFYA, UNC5CL, LINC00951, ADCY10P1, LRFN2, UBR2, KCNQ4, SCMH1, CITED4, NFYC-AS1, SLFNL1, SLFNL1-AS1, CTPS1, TAF8, TREM2, TREML4, TREML5P,
TREML3P, TREM1, NCR2, MIR4641, TREML2, FOXP4, WEE1, SLC15A5, NFYC, RIMS3, PEX39, RPL7L1, MDFI, BICRAL, PRPH2, TBCC, ATP6V0CP3, SWAP70, CDKN2D, KRI1, AP1M2, TFEB, PGC, ZNF684, ZFP69B,
EXO5, SMAP2, ZFP69, LOC400684, ZNF507, NUDT19, TDRD12, ANKRD27, RGS9BP, SLC7A9, PDCD5, SLC44A2, NPS, TRIM49, DPY19L3, MKI67, MGMT, FOXI2, MIR920, B3GNT6, OMP, CAPN5, GDPD4, MYO7A, ACER3,
MIR378C, GLRX3, MIR4297, EBF3, CTAGE7P, C10orf143, CLRN3, PTPRE, LRPAP1, HGFAC, MIR1237, RPS6KA4, CCDC88B, PRDX5, TRMT112, BNIP3, PPP2R2D, LINC01164, PLAAT4, LGALS12, PLAAT2, PLAAT3, DPYSL4, ZFTA, SPC24,
GPR137, CATSPERZ, ESRRA, KCNK4, SMARCA4, LINC00477, FERMT3, TRPT1, DOCK1, CLNS1A, AQP11, NKX6-2, SPINDOC, STK32C, DOK7, SOX5, RASGRP2, FLRT1, RTN3, LINC02870, PWWP2B, JAKMIP3, TUBGCP2, ZNF511, UTF1,
ADAM8, VENTX, MIR202, KNDC1, ADGRA1, BAD, PLCB3, PPP1R14B, LDLR, FKBP2, SLC22A12, SLC22A11, NUDT22, DNAJC4, VEGFB, STIP1, PAK1, OR4F5, LRRC27, INPP5A, CFAP46, ATL3, TMEM205, PLPPR2, CCDC159,
RAB3D, SWSAP1, FUOM, CALY, PRAP1, MARK2, RCOR2, NRXN2, LIPT2, LINC01168, KCNE3, FRG2B, SF1, PYGM, MIR4696, POLD3, TSPAN16, RGS12, DNAJB13, MACROD1, ZNF653, ACP5, ZNF627, CNN1, ELOF1,
ODAD3, ELAVL3, ECSIT, PRKCSH, RGL3, EPOR, ECHS1, MIR3944, PAOX, ANGPTL8, KANK2, NAA40, PPME1, TCERG1L, RNF169, XRRA1, DMRT3, CHRDL2, C3orf38, ZNF654, UCP2, RUNX2, DOCK6, MEN1, MAP4K2,
MIR506, MIR507, MIR508, PGM2L1, UCP3, DMRT1, SPCS2, COX8A, MIR514B, ZNF441, ZNF440, ZNF491, FAM138A, ZNF833P, ZNF823, CDC42BPG, CGGBP1, C2CD3, EMSY, LOC283214, LRRC32, SPRN, WNT11, FLCN, MIR194-2,
MIR192, MAP6, MOGAT2, SERPINH1, THAP12, MGST1, P4HA3, ARL2, TSKU, GDPD5, GPHA2, PPP2R5B, OTUB1, EHD1, REXO1L1P, GUCY2EP, UVRAG, FABP9, FABP4, FABP12, ARL2-SNX15, SNX15, SAC3D1, BATF2, LMO3,
MAJIN, ATG2A, KCTD15, DGAT2, GARRE1, NAALADL1, REXO2, LSM14A, NXPE4, NXPE1, OR8B4, CHST8, FAAP24, PDCD2L, CEP89, GPI, CEBPG, ZNF302, PEPD, TM7SF2, ZNHIT2, FAU, MRPL49, CDCA5, VPS51,
ZFPL1, CATSPERH, ESCO1, MIR320C1, OR8D4, OR6X1, OR6T1, OR4D5, RBM7, TMEM225, OR6M1, OR10S1, LINC03103, MIR100, MIRLET7A2, OR8B3, OR8B2, NXPE2, OR8D2, OR8B8, OR10G7, OR10G9, OR10G4, OR10G8, CEBPA-DT,
CEBPA, OR8G5, OR8G1, WTIP, SCGB1B2P, SCGB2B2, SYVN1, OR8D1, UBA2, SCGB2B3P, LOC400685, RHPN2, GREB1L, USP2-AS1, SNRPD1, GPATCH1, ABHD3, MTG1, SENCR, FLI1, KCNJ1, TP53AIP1, KCNJ5-AS1, TBCEL, KCNJ5,
VWA5A, BLID, MFRP, RNF26, C1QTNF5, USP2, MCAM, THY1, ARHGAP32, ZNF599, ZNF181, PANX3, FYRD1, MIR133A1, MIR1-2, SLC7A10, LRP3, BARX2, MIR4493, LOC341056, HSPA8, BSX, CLMP, MIR100HG, MIR125B1,
NECTIN1, SUPT3H, GRAMD1B, SPA17, SIAE, APOA5, SPDYC, CAPN1, SIK3-IT1, SNX19, ETFRF1, DNAI7, HTR3A, BACE1-AS, BACE1, OR8B12, TMPRSS5, CLDN25, CEP164, ZW10, NNMT, C11orf71, SCN3B, RNF214, PCSK7,
LOC100652768, TAGLN, JHY, SIDT2, OR8A1, KRAS, CDON, NFRKB, ZNF202, TMEM45B, UBASH3B, NLRX1, NHERF4, ABCG4, APOA4, DRC12, APOA1, APOC3, ZBTB16, VPS11, H2AX, C2CD2L, HMBS, DPAGT1, HINFP,
BUD13, ZPR1, CBL, HYOU1, FRMPD2, SLC37A4, ADAMTS15, HTR3B, TMPRSS13, FXYD2, FXYD6-FXYD2, FXYD6, MIR4302, USP28, APLP2, ANKK1, SPRNP1, RPUSD4, DRD2, WDR88, ST14, MIR4301, DSCAML1, PTS, PLET1,
SORL1, GSEC, SRPRA, SIRAL1, TIRAP, FOXRED1, DCPS, OR8G2P, MIR4697, IGSF9B, SLC22A20P, LMNTD1, MIR4489, RELA, PRDM10-DT, ADAMTS8, ZBTB44, MIR4492, UPK2, CXCR5, BCL9L, CRTAM, VSIG2, ESAM, MSANTD2,
NCAM1-AS1, TTC12, TEX12, IL18, BCO2, TIMM8B, SDHD, SYCE1, GRIK4, MIB1, DDX6, KIRREL3-AS2, PRDM10, NCAM1, PIH1D2, DLAT, LINC00900, SCART1, TECTA, MIR4690, SIPA1, NRGN

Low copy number (800):
WFIKKN1, DDX11L10, SOX8, JMJD8, RHBDL1, CRAMP1, ANTKMT, IL12RB2, MCRIP2, SSTR5, CCDC154, GNG13, UBE2S, UQCC4, METTL26, SSTR5-AS1, LMF1, STUB1, CIAO3, WDR90, GNPTG, WDR24, TSR3, HAGHL, RHOT2,
PTGFRN, METRN, C1QTNF8, PRR25, FBXL16, RAB40C, UNKL, JPT2, CLCN7, MPZL1, CCDC78, DECR2, MIR101-1, MIR3671, ITGB3BP, DLEU2L, FOXD3, ALG6, USP1, KCND3, SLC35D1, INSL5, MIR3117, MIR4794, DYNLT5,
PTX4, SLC1A7, SERBP1, TESPA1, DNAI4, MIER1, ATG4C, ANGPTL3, MIR662, MSLN, ADAM28, GCNT2, DOCK7, CHTF18, POLR3K, SNRNP25, EFCAB7, PRR35, CNTFR, MIR5587, BAIAP3, TMEM204, PIGQ, CAPN15, TPSAB1,
UBE2I, TPSB2, MIR3176, LOC100134368, PGM1, NHLRC4, NME4, LINC00235, SNRPN, IFT140, CCDC162P, CFAP74, SGIP1, ME3, AK4, LARP1B, HBA2, HBM, MPG, HBA1, HBQ1, RAB11FIP3, MRPL28, PGAP6, CYP2A6,
TELO2, ABCA4, LINC00698, ROR1, HBZ, TPSD1, LINC00466, RHBDF1, UBE2U, LUC7L, DNAJC6, CACHD1, LINC01242, CENPBD2P, PTPN14, DCC, HCG4B, CYP2A7, AFG2A, LURAP1L, HPCAL1, KCNG2, RAVER2, RPUSD1, NPRL3,
TXNL1, MOSPD2, FANCB, MBD1, CXXC1, CFAP53, NRG1, EDN2, CACNA1H, TPSG1, PDIA2, ARHGDIG, FCGR3B, MIR548AI, LOC100505474, MIR4320, TXLNG, RBBP7, SCML1, RS1, CDKL5, BEND2, SKA1, ZRSR2, INE2,
CA5B, PPFIA2, C16orf82, S100G, MIR548AX, RGS11, AP1S2, CA5BP1, BMX, GLRA2, DDT, C18orf54, STARD6, CCDC68, SFTPA1, RAB27B, SYAP1, MIR4768, RAI2, SCML2, AXIN1, FAM234A, OR4S2, KDM8, OR4C6,
OR4P4, GRPR, CLTRN, ACE2, ASB11, MIR876, SNORA37, MIR4529, POLI, MIR873, TEK, DYNAP, IFNK, C9orf72, DDTL, VEGFD, LEPROT, CTPS2, REPS2, NHS, NSMCE1, PIGA, LEPR, TAFA5, GSTT2B,
MOB3B, EQTN, POLR2J3, UPK3BL1, POLR2J2, MBD2, RASA4, SPDYE2B, SPDYE2, ZNF281, EXT1, MYT1, ASCL5, CYB5R1, RABIF, ADIPOR1, TMEM183A, KLHL12, ADORA1, ZBED6, BTG2-DT, BTG2, LINC00260, LAX1, SNORA77,
CHI3L1, CHIT1, DDX59, ZC3H11A, FMOD, OPTC, PRELP, MGAT4EP, PCAT6, ASB9, TCF4, SNRPE, LINC00628, TUSC1, CCNQP1, KDM5B, PTPN7, GPR37L1, ARL8A, CACNA1S, KIF21B, INAVA, TMEM9, GPR25, LOC148709,
MYOG, ATP2B4, IGFN1, PKP1, KIF14, CAMSAP2, LAD1, MDM4, PTPRVP, UBE2T, LGR6, LINC00303, SOX13, ETNK2, KISS1, REN, GOLT1A, CPPED1, LINC00862, MRO, PHLDA3, LINGO2, GDNF, SCGB1A1, AHNAK,
SCGB2A1, SCGB1D2, SCGB1D1, FTH1, TNNT2, PIK3C2B, TNNI1, TMEM81, RBBP5, POLR2G, TAF6L, TMEM223, TMEM179B, PDE4B, SLC3A2, SNHG1, SNORD28, SNORD31, SNORD27, SNORD25, SNORD26, SNORD22, SNORD29, SNORD30, MIR5191,
RPS10P7, ZBTB3, HNRNPUL2, TTC9C, HNRNPUL2-BSCL2, TMCC2, BRIX1, DNAJC21, PRLR, AKT3, INTS5, GANAB, CSKMT, EEF1G, SNORA57, TUT1, B3GAT3, C11ORF48, UBXN1, ROM1, UQCC3, FEN1, MIR611, TMEM258, SLC22A6,
CHRM1, LRRN4CL, BSCL2, GNG3, RAD1, MYBPH, ASRGL1, DSTYK, SCGB1D4, BEST1, MIR1908, FADS2, RAB3IL1, FADS1, PPFIA4, CNTN2, NR5A2, NUAK2, LOC284578, CDK18, LEMD1-AS1, SLC60A1, ELK4, NUCKS1, SLC45A3,
CAPSL, IL7R, RANBP3L, PPP1R12B, WDR74, STX5, NXF1, LMBRD2, SKP2, MIR580, SHISA4, LRRN2, LOC100506422, LOC284581, SLC41A1, RAB29, MAPK4, NUP155, RNPEP, MYRF-AS1, MYRF, AGXT2, NELL1, TTC23L, CLDN10-AS1,
ELF3, ZBTB46, FADS3, B3GALT2, EGFLAM-AS4, TTC33, PTGER4, SLC1A3, SNORD72, LOC100506548, RPL37, MIR135B, KLHDC8A, TIMM17A, CFHR2, NADK2, IPO9, MIR1231, SLC26A9, PM20D1, TKFC, TMEM138, CYB561A3, TMEM216, DAGLA,
MTA2, VWCE, EML3, DDB1, SLC22A8, TARS1, LOC646719, AMACR, RXFP3, C1QTNF3, CLDN10, MTMR12, LINC01630, MEX3C, CPSF7, SYT7, LRRC10B, MIR4488, RICTOR, C5orf22, MIR3650, DAB2, MIR181B1, MIR181A1, MIR4279,
ASPM, ZBTB41, LIFR, C1orf53, LHX9, GOLPH3, KLF12, LEMD1, UGT3A2, RUMY1, LOC340113, SUB1, ME2, RPLP0P2, SAXO4, JAK1, INCENP, MS4A13, OSMR, F13B, PTPRC, PLAAT5, SLC15A3, TMEM109, PRPF19,
TMEM132A, ZP1, CCDC86, PTGDR2, MS4A10, MS4A8, MS4A15, PRKAA1, LINC01194, ATP6V1G3, SLC8A1-AS1, EGFLAM, CPLANE1, LMOD1, SYT10, NAV1, WDR70, AVPR1B, NPR3, ZFR, VSTM1, TFPT, TARM1, APOBEC3B, MS4A7,
MS4A6E, MS4A5, FYB1, SLC22A9, SLC22A10, CD5, DROSHA, LINC00301, CARD6, SPEF2, PPP1R15B, SRGAP2, FCAMR, IL24, FCMR, PIGR, MS4A12, PRPF31, CNOT3, LENG1, OSCAR, NDUFA3, TSEN34, SDHAF2, MS4A14,
SCGB2A2, SLC22A25, LILRB5, CRB1, TMEM86B, CD6, CFHR5, NIPBL, PPP6R1, HSPBP1, BRSK1, CACNG6, IER3, FLOT1, TUBB, MDC1, PRG4, ODR4, OCLM, TPR, PTGS2, ZNF784, IKBKE, DYRK3, RASSF5,
PFKFB2, YOD1, CD55, IL10, C4BPA, C4BPB, IVNS1ABP, GS1-279B7.1, MIR371B, MIR373, MIR372, MIR371A, MIR517C, MIR516B1, MIR518A2, MIR521-1, MIR527, MIR520H, MIR519A1, MIR522, MIR516A1, MIR518E, PPIH, RNF2, TMC4,
HNRNPA1P10, MBOAT7, TRMT1L, RIMKLA, MS4A6A, UGT3A1, C9, VPS37C, NLRP4, PTPRH, MRPS30, ATAT1, NRM, DHX16, PPP1R18, C6orf136, LILRP2, LILRB1, LILRA2, LILRA1, NEK7, NFASC, SBK3, SBK2, SSC5D,
ZNF628, NAT14, SHISA7, ISOC2, ZNF865, ZNF524, FIZ1, ZNF579, NCR1, C1orf116, RHEX, ZNF580, CCDC106, ZNF581, TMEM150B, EPN1, GARIN5B, TMEM190, COX6B2, KMT5C, IL11, C1QTNF3-AMACR, DMRTA1, PDC, PGA5,
IL20, MS4A3, OOSP2, ZMYND12, PPCS, NLRP12, MIR519E, MIR520E, MIR515-2, MIR515-1, MIR526A1, MIR1283-1, MIR519C, MIR521-2, MIR525, MIR526B, MIR518F, MIR524, MIR520C, MIR518B, MIR517A, MIR519D, MIR520B, MIR523, MIR520A,
MIR520F, MIR518C, MIR518D, MIR1283-2, MIR518A1, MIR519B, MIR516B2, MIR526A2, MIR516A2, MIR519A2, CSRP1, ELAC1, MIR205, MIR205HG, RPS6KA2, ZNF622, SH3GL2, LAIR1, LAIR2, KIR3DX1, LILRA4, CDC42EP5, LENG9, TTYH1, LENG8,
SERTAD1, SERTAD3, MS4A4A, MIR641, NLRP13, EPS8L1, DNAAF3, PPP1R12C, SYT5, LILRB2, MIR4752, DENND1B, GTF2H4, MIR4640, SFTA2, VARS2, DDR1, SYT2, MUC21, PURPL, TRAF3IP3, C1orf74, RGS18, CDH6, U2AF2,
RPL28, IRF6, TMEM238, NLRP9, CACNG8, MIR935, PLA2G4A, MYADM, APOBEC3A_B, HSD11B1, G0S2, MIR4749, PTOV1, PRDM9, FCAR, MAPKAPK2, CR2, IL19, MS4A2, CBLIF, MIR512-2, MIR512-1, MIR1323, MIR498, MIR520D,
MIR520G, MIR517B, YBX1, CLDN19, P3H1, LOC100129924, C1orf50, ERMAP, SVBP, YARS2, CACNG7, BASP1-AS1, HIPK4, PRX, PLD3, DMAP1, TMEM53, MIR4751, KIF2C, OR5AK2, OR5AK4P, FGF10, CCNP, TTC9B, RPS9,
MYO5B, SMIM17, ZNF470, ZNF71, TNNI3, HLA-E, GNL1, LILRB4, HLA-C, BASP1, TCF19, POU5F1, HCG27, CDSN, C6orf15, MUC22, MUCL3, NLRP7, CD34, SERTAD4-AS1, SERTAD4, HRG, LINC00467, PTOV1-AS1, PSORS1C2,
NLRP5, SLC45A2, TCN1, CCDC30, DPRX, ZNF691, KIR2DL3, RCN3, LSP1P3, PKP2, GUCA2B, UROD, LOC100130744, BLVRB, C19orf47, NENF, LILRA5, PRR3, MRPS18B, OR5M1, MIR877, PPP1R10, ABCF1, MIR5584, SIGLEC16,
SNORD55, SNORD46, SNORD38A, SNORD38B, RPS8, TBC1D17, MIR4750, MIR4260, AKT2, LINC01239, SHKBP1, OR8H2, OR8I2, MAP3K10, PIR, MIR181A1HG, BATF3, ZNF835, ZFP28, NLRP8, CDH9, SLC22A24, NEK2, LOC401177, PSORS1C1
